Organism: Homo sapiens
Source: Enrichr library Orphanet Augmented 2021
Set type: genes associated with a disease
Resource: http://www.orphadata.org/

Genes (101):
AC092881, AFG2A, AHCTF1, ALMS1, ANAPC1, AQR, ARID2, ASCC3, ATM, ATR, BDP1, BIRC6, BTAF1, CASP8AP2, CCNT1, CEP192, CEP295, CEP350, CEP83, CEP97, CHD1, DICER1, DMXL1, DNAJC13, EDRF1,
ERCC6L2, FANCM, FRYL, HEATR1, ICE1, INTS2, KIAA0586, KNTC1, LTN1, MED13, MED23, MGA, MON2, MPHOSPH9, MRE11, MSH3, NAA25, NPAT, NUFIP2, PARGP1, PDS5A, PHIP, PIKFYVE, PRKDC, PUS7L,
RAB3GAP2, RANBP2, RAPGEF6, RIF1, RTTN, SETD2, SETX, SF3B1, SHPRH, SMC5, SMG1, SMG1P1, SMG1P3, SMG1P6, SOCS4, SPICE1, TAF2, TAS2R30, TASOR, TASOR2, THADA, TMEM161B, TPR, TRPM7, U2SURP,
UBA6, UBR1, UBR5, USP24, USP34, USP37, USP45, UTP20, VPS13A, VPS13B, VPS13C, WASHC4, WDR36, WRN, YTHDC2, ZBED6, ZBTB11, ZFX, ZGRF1, ZNF107, ZNF451, ZNF460, ZNF484, ZNF782, ZNF805,
ZZZ3

Gene list: Familial cutaneous telangiectasia and oropharyngeal cancer predisposition syndrome ORPHA:313846
